calm1
Homo sapiens, Harmonizome dataset GeneRIF Biological Term Annotations

calmodulin 1 (phosphorylase kinase, delta). This gene encodes a member of the EF-hand calcium-binding protein family. It is one of three genes which encode an identical calcium binding protein which is one of the four subunits of phosphorylase kinase. Two pseudogenes have been identified on chromosome 7 and X. Multiple transcript variants encoding different isoforms have been found for this gene.[provided by RefSeq, Oct 2009] (NCBI Entrez Gene Database, 801)

Set type: biological term
Association: gene-biological term associations from literature-supported statements describing functions of genes
Measurement: association by literature curation

Genes (3):
PICALM ESR1 CALM1
